SLC43A2 (Homo sapiens): relations recorded in MSigDB transcription factor motif sets

SLC43A2 has its expression controlled by ETS2; FOXA1; FOXO4; MECOM; PAX4; POU3F1; RUNX1; SP1; SPI1; VDR.